# superoxide-generating NADPH oxidase activator activity

Organism: Homo sapiens
Source: Harmonizome dataset GO Molecular Function Annotations 2025
Set type: molecular function
Association: gene-molecular function associations from curated gene annotations
Measurement: association by literature curation

Increases the activity of the enzyme superoxide-generating NADPH oxidase. (Gene Ontology, GO_0016176)

Genes (9):
AGXT, NCF1, NCF2, NCF4, NOXA1, NOXO1, PDGFB, SH3PXD2A, SH3PXD2B

Link: http://amigo.geneontology.org/amigo/term/GO:0016176
